Organism: Homo sapiens
Source: miEAA, GO Annotations indirect mature

microRNAs (36):
- hsa-miR-1228-3p
- hsa-miR-1273h-5p
- hsa-miR-1470
- hsa-miR-149-3p
- hsa-miR-30b-3p
- hsa-miR-30c-1-3p
- hsa-miR-30c-2-3p
- hsa-miR-3122
- hsa-miR-335-5p
- hsa-miR-342-3p
- hsa-miR-3689a-3p
- hsa-miR-3689b-3p
- hsa-miR-3689c
- hsa-miR-383-3p
- hsa-miR-3913-5p
- hsa-miR-4287
- hsa-miR-4469
- hsa-miR-450a-1-3p
- hsa-miR-4667-3p
- hsa-miR-4685-3p
- hsa-miR-4728-5p
- hsa-miR-4795-5p
- hsa-miR-484
- hsa-miR-589-3p
- hsa-miR-6513-5p
- hsa-miR-6779-5p
- hsa-miR-6780a-5p
- hsa-miR-6785-5p
- hsa-miR-6788-5p
- hsa-miR-6799-5p
- hsa-miR-6867-3p
- hsa-miR-6883-5p
- hsa-miR-7106-5p
- hsa-miR-7113-3p
- hsa-miR-7977
- hsa-miR-887-5p

microRNA set: P granule organization (GO:0030719)
